# regulation of Ras protein signal transduction

Organism: Danio rerio
Source: Gene Ontology annotations
Aspect: biological process
Evidence codes: IMP mutant phenotype; ISS sequence or structural similarity

Any process that modulates the frequency, rate or extent of Ras protein signal transduction.

Genes annotated directly (2):
- mmd (monocyte to macrophage differentiation-associated): acts upstream of or within, IMP PMID:22814753
- rabl3 (RAB, member of RAS oncogene family-like 3): involved in, ISS

Further genes annotated to more specific terms (7):
rasa4, spry4, stambpa, rasa2, shoc2, rasa3, rasal1a

Identifier: GO:0046578
Parent terms: is a regulation of small GTPase mediated signal transduction
Regulates: regulates Ras protein signal transduction
Child terms with annotated genes: positive regulation of Ras protein signal transduction (1); negative regulation of Ras protein signal transduction (6)
